MINOCYCLINE HYDROCHLORIDE
Homo sapiens, DGIdb

Targets (4):
- AR (androgen receptor): DTC
- MRPL36 (mitochondrial ribosomal protein L36): inhibitor; ChEMBL
- RPSA (ribosomal protein SA): inhibitor; ChEMBL
- APEX1 (apurinic/apyrimidinic endodeoxyribonuclease 1): DTC
